SNRPA
Homo sapiens, Enrichr library huMAP

Set type: proteins that physically interact with the named protein or belong to its complex
Resource: http://proteincomplexes.org/

Genes (13):
CPSF6, DDX39B, DHX16, DHX9, DTD1, EIF1, HNRNPM, LSM7, PRPF18, PRPF6, SNRPD2, TAOK1, USP39
